# LINC02715

Organism: Homo sapiens
Source: Enrichr library lncHUB lncRNA Co-Expression
Set type: genes whose expression correlates most with the named gene across public RNA-seq samples
Resource: https://amp.pharm.mssm.edu/lnchub/

Genes (100):
SLC24A5 FBXO7 BIN3 EXTL1 MYEF2 MAP3K11 RHOQ ANXA5 MFSD12 C10orf90 TDRD3 KCNAB2 CLCN7 PHACTR1 PKNOX2 SDCBP MITF ALX1 ENTHD1 CHCHD6 MLANA WIPI1 CYTH3 RENBP PLXNC1
TNFRSF14 PAX3 SNCA ABCD1 SYDE1 PPT2-EGFL8 GPR143 ZNF749 TRPM1 GMPR ABL2 MYO5A MMP27 RUNX3 PPT2 FAM167B RANBP10 ZC3H13 SLC45A2 MOK MAD1L1 OSTM1 GPR137B CEP295NL NSG1
PARVB TFAP2A PLOD3 ST3GAL4 STX7 TRPV2 PSEN2 FARP2 GLMP FMN1 ETV5 WDFY1 ZNF106 PRAME STK10 TBC1D7 WDR81 GYPC PMEL TYR CABLES1 SOX10 RAB38 CD63 DCT
TEKTIP1 RGS20 PRKD3 CDK2 P2RX7 ITPKB SLC6A15 LZTS1 ST3GAL6 PIK3CD MYO10 CAPN3 VAT1 PLEKHO2 EMP3 MMP17 MC1R EDNRB ATP10A LRRN4CL AP1S2 IRF4 CRTAP CA14 HPS4
